Organism: Caenorhabditis elegans
Source: Gene Ontology annotations
Aspect: biological process
Evidence codes: IBA biological aspect of ancestor; IGI genetic interaction; IMP mutant phenotype; ISS sequence or structural similarity

Genes annotated directly (11):
- dop-3 (Dopamine receptor 3): involved in, IGI with dop-1 PMID:15378064; IMP PMID:15378064
- dop-6 (G-protein coupled receptors family 1 profile domain-containing protein): involved in, ISS PMID:15378064
- eat-16 (RGS domain-containing protein;Regulator of G-protein signaling 7): involved in, IMP PMID:15378064; IBA
- egl-8 (1-phosphatidylinositol 4,5-bisphosphate phosphodiesterase;1-phosphatidylinositol 4,5-bisphosphate phosphodiesterase beta egl-8;Phosphoinositide phospholipase C): involved in, IMP PMID:15378064
- dgk-1 (Diacylglycerol kinase): involved in, IMP PMID:15378064
- ser-2 (G-protein coupled receptors family 1 profile domain-containing protein;Tyramine receptor Ser-2): involved in, ISS PMID:15378064
- dop-1 (Dopamine receptor 1): involved in, IGI with dop-3 PMID:15378064
- egl-10 (Regulator of G-protein signaling egl-10): involved in, IMP PMID:15378064
- dop-2 (Dopamine receptor 2): involved in, IGI with dop-3 PMID:19609300; IMP PMID:19609300
- goa-1 (Guanine nucleotide-binding protein G(o) subunit alpha): involved in, IMP PMID:15378064
- gpb-2 (Guanine nucleotide-binding protein subunit beta-2): involved in, IMP PMID:15378064; IBA

Further genes annotated to more specific terms (3):
- dop-4 (Dopamine receptor 4)
- gsa-1 (Guanine nucleotide-binding protein G(s) subunit alpha)
- gpa-17 (G Protein, Alpha subunit)

GO term: G protein-coupled dopamine receptor signaling pathway
A G protein-coupled receptor signaling pathway initiated by a dopamine binding to its receptor on the surface of a target cell, and ending with the regulation of a downstream cellular process.
Identifier: GO:0007212
Parent terms: is a G protein-coupled receptor signaling pathway; part of cellular response to dopamine
Child terms with annotated genes: adenylate cyclase-activating dopamine receptor signaling pathway (4); adenylate cyclase-inhibiting dopamine receptor signaling pathway (1)
